Histone acetyltransferase KAT2B (KAT2B)
Therapeutic Target Database, literature-reported target

Gene: KAT2B
Synonyms: Spermidine acetyltransferase KAT2B; PCAF; P300/CBP-associated factor; P/CAF; Lysine acetyltransferase 2B; Histone acetyltransferase PCAF; Histone acetylase PCAF
Class: Acyltransferase
EC number: EC 2.3.1.48
Function: Has significant histone acetyltransferase activity with core histones (H3 and H4), and also with nucleosome core particles. Also acetylates non-histone proteins, such as ACLY, PLK4 and TBX5. Inhibits cell-cycle progression and counteracts the mitogenic activity of the adenoviral oncoprotein E1A. Acts as a circadian transcriptional coactivator which enhances the activity of the circadian transcriptional activators: NPAS2-ARNTL/BMAL1 and CLOCK-ARNTL/BMAL1 heterodimers. Involved in heart and limb development by mediating acetylation of TBX5, acetylation regulating nucleocytoplasmic shuttling of TBX5. Acts as a negative regulator of centrosome amplification by mediating acetylation of PLK4. Also acetylates spermidine. Functions as a histone acetyltransferase (HAT) to promote transcriptional activation.

Drugs by highest clinical status
Investigative: PMID15724976C1 (inhibitor); MB-3 (inhibitor); LTK-14 (inhibitor); garcinol (inhibitor); anacardic acid (inhibitor)
